Spondylo-Megaepiphyseal-Metaphyseal Dysplasia
Homo sapiens, Rat Genome Database disease ontology annotations

Spondylo-megaepiphyseal-metaphyseal dysplasia is a rare autosomal recessive skeletal dysplasia characterized by disproportionate short stature with a short and stiff neck and trunk; relatively long limbs that may show flexion contractures of the distal joints; delayed and impaired ossification of the vertebral bodies and the presence of large epiphyseal ossification centers and wide growth plates in the long tubular bones; and numerous pseudoepiphyses of the short tubular bones in hands and feet. Spondylo-megaepiphyseal-metaphyseal dysplasia is caused by homozygous inactivating mutations in the NKX3-2 gene on chromosome 4p15. (OMIM)

Identifier: DOID:9008170
Synonyms: NKX3-2-RELATED CONDITION; SMMD
Parent terms: is a osteochondrodysplasia
Evidence codes: EXP inferred from experiment; IAGP association of genotype and phenotype

Genes annotated directly (1):
- NKX3-2 (NK3 homeobox 2): EXP from CTD; IAGP from ClinVar; IAGP from OMIM; 3 more
